Organism: Drosophila melanogaster
Source: FlyEnrichr library GO Biological Process GeneRIF Predicted zscore
Set type: genes predicted for the term from their co-expression with genes already linked to it

Genes (19):
CoRest, asl, ADD1, pzg, Mgtor, Nup358, dup, asp, ago, Chro, nito, mu2, Sfmbt, BubR1, polo, polybromo, Hmr, Cenp-C, Sas-4

Gene set: achiasmate meiosis I (GO:0000705)
